nuclear pore nuclear basket
Schizosaccharomyces pombe, Gene Ontology annotations

A filamentous, cage-like assembly on the nuclear face of the nuclear pore complex (NPC). In S. cerevisiae, Mlp1p and Mlp2p are two major components of the NPC nuclear basket. In vertebrates, Tpr is a major component.

Identifier: GO:0044615
Parent terms: is a nuclear protein-containing complex; part of nuclear pore
Aspect: cellular component
Evidence codes: EXP inferred from experiment; IBA biological aspect of ancestor; IEA electronic annotation; IMP mutant phenotype; ISO sequence orthology

Genes annotated directly (6):
- rsm1 (zinc finger C3HC-type containing RNA export factor Rsm1): part of, ISO PMID:34440706
- nup40 (nucleoporin Nup40): part of, IBA
- nup211 (nucleoporin nup211): part of, EXP (existence overlaps mitotic interphase) PMID:32848252
- nup60 (nucleoporin Nup60): part of, IEA
- alm1 (nucleoporin Alm1): part of, IMP PMID:28974540; EXP (existence overlaps mitotic interphase) PMID:32848252
- nsp1 (nucleoporin Nsp1): part of, ISO
